Organism: Homo sapiens
Source: DGIdb

Targets (8):
- EHMT2 (euchromatic histone lysine methyltransferase 2): DTC
- RXRA (retinoid X receptor alpha): DTC
- FFAR1 (free fatty acid receptor 1): agonist; GuideToPharmacology
- USP1 (ubiquitin specific peptidase 1): DTC
- VDR (vitamin D receptor): DTC
- MAPT (microtubule associated protein tau): DTC
- ALDH1A1 (aldehyde dehydrogenase 1 family member A1): DTC
- KCNK10 (potassium two pore domain channel subfamily K member 10): activator; GuideToPharmacology

Compound: DOCONEXENT
